# RORC (RAR related orphan receptor C) (part 1 of 5)

Organism: Homo sapiens
Source: GTRD 20.06
Method: at least one ChIP-seq meta-cluster of the factor in the promoter, -1000 to +100 bp from the transcription start site

Bound genes (12855):
STRN4, MLLT6, VSX1, MRPL40, TNS1-AS1, CABP1, MAPKAP1, LIMK2, SP3, CKAP4, AC020907.4, STAB1, LINC00454, DPM1, AC011498.2, CACNA1G-AS1, ENSG00000197582, ENSG00000227436, SLC20A2, SLC25A22, BCCIP, ENSG00000242960, PLA2G4E-AS1, ENSG00000270591, AC016027.1,
TNIK, ENSG00000260572, MYO1B-AS1, ENSG00000233246, WNT9A, PDPR, GALNT16, RHOF, ENSG00000228998, GALNT14, BMP4, ZNF672, PDCL2, ST6GAL1, SCARA3, ADCY10P1, C2, UBE2I, MXRA7, ENSG00000149557, RAB32, PIGV, MASTL, AC008825.1, TOX-DT,
LOC101927993, GTSE1-DT, BHLHA15, BIRC5, PDGFRA, HOXB2, ENSG00000215006, ENSG00000234350, MIR4285, GPRC5A, KF456478.1, B4GALT6, CINP, ENSG00000263627, CLDND2, AC128687.2, AC140725.1, UGGT1, CTDP1, HECTD1, FAIM, ENSG00000258957, CHRNB4, ENSG00000267742, PSEN2,
ENSG00000271576, RNA5SP488, TRMT2A, PRIMA1, ENSG00000262583, ANAPC13, ENSG00000253320, GNAO1-DT, AL161729.1, MARCHF6, SNHG7, ENSG00000185221, VGF, AL121906.1, TUBA4A, CRELD1, MATCAP1, PCMTD2, FOXD3, ADCK5, OMP, PJA1, PKD1-AS1, PPP5D1P, MXRA8,
ETS1, MSC, ENSG00000247872, ENSG00000272679, ZC3HAV1L, EFNB3, LOC100506271, ENSG00000237661, CXorf58, AC011462.4, VPS26C, SLC27A3, AP5M1, HIF3A, LNC-LBCS, ATP8B3, NUP50-DT, SCML2, KATNB1, LOC101928107, ZIC1, ZNF154, SERHL, DUBR, ZNF768,
ENAH, SLC33A2, LINC03009, DCXR-DT, STXBP5, CUEDC1, RNF213-AS1, ENSG00000228252, AC003092.1, PALM, CDON, KAT8, ALDH1L1-AS2, RPL27A, WDFY3, PLEKHA2, SQSTM1, TMEM91, CD81, HTR4, TMEM248, ARHGAP5, ZFP91P1, DOCK7, PRSS23,
SNX21, TRPC5, ALG6, IL17REL, POLE, PRKACG, GOLGA8A, ZNF549, KLLN, ENSG00000241353, KATNAL1, TPM2, TRIM47, MIR4787, ENSG00000261017, MISO1, CFAP144, RECK, LINC01703, KCNG1, LINC00251, ENSG00000273155, ZNF75D, TIGAR, SSBP2,
AC100775.1, ENSG00000272269, FST, LRP3, LRRC14, ENSG00000214559, VCP, GPR85, CPLANE2, AC120024.1, AL031587.3, C12orf56, POPDC2, SNED1, AC106739.1, JOSD1, DEPDC4, DDHD2, RNU1-6P, EEF1A1P49, ANGPTL2, ZIM2-AS1, DMRT3, RGS12, SLC29A2,
AC026458.2, NAA10, MMP28, CNTNAP5, AL365295.1, FYTTD1, DICER1, AC018755.1, ENSG00000268995, BARX1-DT, OSER1-DT, STK26, ARHGEF3, SURF4, PAIP1, TMEM184B, PDK1, LINC02125, ENSG00000279809, AANAT, PML, KCNK9, AKAP9, ENSG00000243023, HERC4,
LSM10, MIR193BHG, ENSG00000242337, ENSG00000238249, LINC02078, ENSG00000227671, ENSG00000256633, GRM5P1, GPRC5B, ACVR2B, CDIPT, IFFO2, SHF, RWDD3-DT, COX19, AAMDC, AC009487.3, HOOK1, ENSG00000261595, CRACR2A, ENSG00000257327, TMEM263, ENSG00000272410, NEGR1, HSDL2,
TCF15, EXTL3, LINC01191, CACNG2, CLIP2, CTSL3P, PLEKHJ1, MICU2, RIPK2, IL6ST-DT, ENSG00000278934, ENSG00000249085, KANK2, PRIMPOL, PKD1P4, NDFIP1, ARHGEF11, SIM2, PLEKHM2, LINC01511, NCAPG2, MIR3188, SLC9B2, MKRN1, AL392172.1,
LSAMP, ENSG00000274864, AC011445.1, NDST3, AC092171.4, LINC02746, SEMA3G, ZNF785, RMND1, ATXN7L1, H3P21, MIR3074, ATOSA, TAX1BP3, HERC3, NPW, YIPF2, DOK1, TOX3, AL162231.2, TINAGL1, BNIP3L, TBC1D10B, ZNF736, CYKILR,
CACYBPP3, AC023790.2, CD320, DNAJA3, ENSG00000224458, ZMAT1, ENSG00000205716, SLC29A4P1, ENSG00000257489, LINC02790, KCTD11, ENSG00000234688, AC022188.1, RIC3-DT, ATP7B, LBX1, GTF3A, NHSL1, MIR3661, TSPAN7, C9orf163, ENSG00000219682, CEP112, ZNF711, FIZ1,
BRSK1, PIERCE2, ARHGAP42, SMAD5, NIP7, STAC2, ENSG00000204434, AGPS, SSBL5P, FAM169BP, CACNB4, SH3GL3, PNMA2, ENSG00000282508, ENSG00000268434, DMD, AL022341.2, RHBDL3, GALK1, HSF4, LINC02281, ACAT2, ZEB2, NRG1, UBA2,
RPS29, AL450990.1, AC010542.5, LINC02709, AC142086.1, CIRBP, LOC388248, UBQLN2, ST8SIA6, POU6F1, ENSG00000255568, ROCK1, ENSG00000267750, ARID5A, TSPOAP1-AS1, SHANK1, GATAD2B, CIZ1, ENSG00000270257, PIWIL4-AS1, ELK1, NRIP3-DT, LMNTD1, LOC100288123, GCSH,
NRK, LINC02980, ENSG00000259010, PFKFB3-AS1, ENSG00000257126, ENSG00000259424, ENSG00000260944, SCAF8, REN, SLC38A11, PKP4, GPR4, ENSG00000233673, YWHAQ, ENSG00000257564, ENSG00000226819, UGCG, PENK, ENSG00000254286, PIP5KL1, TAOK1, EN2, CENPT, ENSG00000279140, HNRNPDL,
DNLZ, NCK1, TMEM127, ENSG00000233514, ANKS1B, RN7SL148P, ADAMTS15, LOC100421658, SNX7, ENSG00000141858, AC006116.7, RPS2P5, CEMIP2, NOD2, TUSC3, TNK2, MCM9, RMND5B, ENSG00000229367, RRP1, DHRS2, ENSG00000283321, NEDD4, DBX2, CARD10,
LMO4, LOC124900457, ENSG00000272299, MNMIP1, ENSG00000177776, C3orf62, ILDR1, ALX3, PI4KB, TNRC6C-AS1, LMNA, PKD2, TBCEL, TBC1D14, REPS1, PSMD11, ENSG00000250343, SLC52A1, ALPP, SPO11, LOC729732, ABTB1, HELT, LINC03015, DLG5,
AL512625.2, CALB2, CLIC5, RNF103, MIER1, INSL6, ENSG00000272162, NCOA2, LOC100288172, TRIM11, GTF2IRD1, INKA2, LIN28B-AS1, ENSG00000219700, GALNT1, FRY, SLC46A1, HSD17B1-AS1, DUSP22, TMEM187, PCBP1-AS1, MIR1237, SLAIN2, PALM2AKAP2, PRR22,
ENSG00000260382, KCTD17, HMCN2, TYMSP2, AC015912.3, RNA5SP174, ENSG00000232725, HSD11B2, ENSG00000238049, EPS15, PPP1R13L, AP4E1, AL031008.1, IHO1, ENSG00000283411, ENSG00000225264, GRID2IP, GOLGA1, DCTN2, ENSG00000258633, BID, MYEF2, USP34-DT, ENSG00000260848, PRKN,
NUMA1, NLGN3, RBBP7, RFNG, GNAS, ENSG00000265008, HDAC11, SEMA4C, ENSG00000249898, ZBED4, SLC22A3, AC010198.1, LRRC45, LRRC37B, SOD2, EYA2, HSD17B1, ENSG00000282502, VAV3, JDP2, DUS1L, ENSG00000215493, CLDN23, ENSG00000253288, APTR,
AP1B1P2, USP2, RBMS1, CIBAR1-DT, METAP1D, FZD8, MICALL2, ENSG00000250247, CACNG7, PANK4, ABR, DBNL, PCCA, CKS2, STAMBPL1, ENSG00000273674, SRGAP2B, SMPD4BP, ENSG00000270957, HOTAIR, IMMP2L, RAB39A, PGM1, STUB1, ENSG00000267737,
TTC12-DT, NGEF, NDUFA11, E2F8, ASL, AC109349.1, ZFP42, DNMT1, AC135050.5, HSD52, RN7SL76P, DBNDD2, ZFP82, CMTM3, B3GALT6, SLC35C1, ARFRP1, AC091951.2, ENSG00000270419, PASK, ENSG00000232273, TMBIM1, USP39, ARHGAP44, MAF1,
JUND, ENSG00000224097, SPRYD7, FAM171B, ENSG00000267142, IL27RA, AL162386.2, LINC00200, PPT1, ENSG00000276771, LINC01744, DENND3, TSPAN17, DVL3, SLC25A16, PRDM12, MMD, AACS, GPR37, AC110285.6, AK4, TRMU, ENSG00000234636, ECE1, PRKAA1,
AC012676.3, ZNF667-AS1, AVPR1A, HS3ST6, SRSF12, TSLIG3C, CYP27A1, AL583859.1, AC010654.1, IMP4, SCUBE3, H1-8, AL450992.1, ENSG00000241532, GSG1L, PROKR1, PLPP5, TXNL4A, PLPPR1, ARHGAP31-AS1, PPFIBP2, LZTS2, MYMK, MRPL12, FXYD1,
PSME1, NDUFB2-AS1, SLC40A1, CALCOCO2, BFSP2, THSD7A, RNA5SP19, SMTN, APCDD1, KLC1, PTPN4, KLHL42, EGFLAM-AS4, ENSG00000282996, POLE4, ENSG00000226427, NR2E1, FIP1L1, ENSG00000283208, MANEAL, STK35, EIF4ENIF1, RASL12, AC006449.6, PIK3R2,
ZNF680, PRKAG2, RASA2, CTSF, CCDC144NL, RPAP2, TM2D2, RALBP1P1, TARDBP, ABCA13, DMRT2, ODF2, MEG3, PHKB, AC134772.1, KDM7A-DT, ZNF143-AS1, PPP1R3G, ENSG00000283580, MSH6, GSTO1, RGL1, DDAH1, FAM20A, ZNF512B,
DHRS3, ANKRD12, ENSG00000263063, AC011479.3, KLF14, HTRA2, ENSG00000269469, SLC4A8, MIR3190, LOC105370455, CNST, MATCAP2, SRPK2, CATSPERG, ENSG00000236278, UTF1, SNX29, TAF9, AC087752.3, LOC124904411, COL6A4P1, ATP1B1, PCDHGB7, NISCH, RYR3,
ENSG00000273720, POMGNT2, SNRPN, PTGER2, MAP2K5-DT, WDSUB1, RCC1, ENSG00000228986, ENSG00000235151, SNX10, AL359258.2, FBXO28, ZNF346, NAT16, Z97653.1, PAQR8, CYP26A1, ENSG00000267858, SKIDA1, AC006115.1, HOXB6, ENSG00000232104, LMO2, SERPINB6, ENSG00000280439,
CYB5R2, IL1RAP, LINC01956, U2SURP, SLC35A5, SLC19A1, MAFTRR, AC091588.1, PCK2, LINC00689, PPARG, NCAM1-AS2, CD58, ZCCHC14, LRP12, AHNAK2, AC006483.2, STXBP5L, ENSG00000233183, EPHX1, ASTN2, ARHGEF4-AS1, GIPR, MARVELD1, REXO4,
CDH24, ENSG00000232771, CYTL1, ZNF433-AS1, MTDH, KCNA1, EMC10, ENSG00000205360, UBE2V2, SEL1L3, ENSG00000224680, PDE8A, PPP1R35-AS1, EIF4EBP2, ENSG00000105889, AC068580.1, KLF16, EHBP1L1, SMG1P5, GNPTG, TMTC1, TMEM74, ZNF582-DT, WNT1, LCAT,
ABRACL, CNTRL, CDC42EP4, ENSG00000231184, ENSG00000227080, TPCN1, HS3ST3A1, ZHX1-C8orf76, SLC35G3, NXPE3, NGF, ABHD18, LHFPL3, JUP, AFG2A, SSH1, AUNIP, RAB40AL, PGM5P2, ENSG00000271727, DACT3-AS1, USF1, ENSG00000260641, RICTOR, COPRS,
ENSG00000237716, AC006076.1, DMXL1, RNF31, ENTPD6, AP000721.2, AC006026.3, TULP1, GDPD3, LRRC37A17P, AC005618.2, PPP1R26P1, RNF180, ENSG00000214900, TUBB8, ANKRD27, ZNF318, POFUT2, RPS6KA1, HELZ2, CACNA1D, PAX5, DGCR8, TLE1-DT, AP001412.1,
AC083843.2, ENSG00000256591, RN7SL280P, SCARNA17, ACTR2, ENSG00000239881, DANCR, AC008115.1, RORA, ENSG00000256615, SLC1A2, SMS, ANKS6, DHRS7, AC000035.1, JRK, TASOR, TMEM235, ZNF385C, ENSG00000278922, TDRD6, ACOT12, PTMS, LINC00240, ENSG00000213133,
ENSG00000238225, RNF111, MELTF-AS1, HLCS-AS1, ABHD1, ACO1, PGLS-DT, PELO-AS1, CXCL16, PKMYT1, SEMA3D, ZNF790-AS1, CDC20B, MNT, ENSG00000274396, TNFAIP3, ENSG00000260174, ENSG00000258507, ENSG00000230160, AIRE, ATOX1, ENSG00000279063, ENSG00000272078, ENSG00000259557, BOC,
FARP1, RBM14, TMEM132D, PGPEP1L, YTHDF3P1, RPS21, OLIG1, ENSG00000243974, PRRT4, FTMT, LOC105375614, FXYD6, CHRNE, GRAMD1A, FIGN, PABPC3, PKP1, SPHK1, SP9, ENSG00000226933, ODR4, UMODL1, DLGAP1-AS3, ASF1B, AC007283.1,
ENSG00000259461, GPR75-ASB3, FASTKD3, ENSG00000269547, CRAT, ENSG00000236698, CCDC122, TMEM151A, ENSG00000261559, PLEKHD1, PI16, LINC00567, MIR6779, FBXO15, RPL23AP3, LHX1, ENSG00000215878, MIR7974, INSR, ENSG00000268230, KCNH8, MCM3AP-AS1, ENSG00000249129, CYFIP2, CHRD,
CENPX, CCND1, NOTCH4, RGS9BP, RASL11A, TJP1, EGR2, MIR4674, RPS2P6, MMAB, SDC1, DUSP28, GPR180, PPP2CA, LOC388282, PTPRA, SPAG9, LRRC8C, NOC4L, MTA3, NPLOC4, ZEB1-AS1, PPM1H, LRRC37A5P, FGD3,
SOX8, PDXP-DT, AC022150.3, DHRS13, UBE2E1, ENSG00000204071, MCUB, ARRDC1, LINC02482, LEFTY2, UBE2D4, TRAJ28, TMEM106B, ADISSP, AC012313.5, ELAPOR1, YES1, ATXN2, RNF44, ARTN, ZIC3, MIR3065, MAU2, NECAB2, SPTSSA,
AC093677.2, MPP3, SEPTIN7P11, TM6SF2, AC064834.1, SPOPL, RASA1, MIR219A2HG, NEIL1, ENSG00000250349, LYPLA1, NAA35, DMPK, B4GALT4, ENSG00000227113, LIN9, GABRA4, TJP2, INTS8, RARRES1, RPSAP33, NR2F2, CNTN4, PDE4A, CTAGE7P,
GABRD, LNCATV, ENSG00000231513, RPL22, ABHD14B, ENSG00000218976, FEZF1, AC018553.2, USP3-AS1, BCAP29, F7, ENSG00000262660, ENSG00000205794, SEPTIN6, USP7, ARHGAP29, SLC34A2, ITGB8, MC5R, SETBP1, ZKSCAN2, SPACA9, SH3BGRL3, ZNF276, GMIP,
CDKL5, ENSG00000278380, QRFP, SPON1, MAN2A2, KRI1, SLC16A8, SLC5A2, POLR2D, USP31, ENSG00000203825, SALL3, CDH3, IL17RC, IQSEC3, HDGF, SET, GCN1, RPS2P17, HEXD, ENSG00000231643, ATP4A, CDIPTOSP, SMUG1, PIDD1,
BTBD19, AJAP1, IRX3, KIN, MAFA, MAEA, PHOSPHO1, ERMARD, ENSG00000254854, EMC1-AS1, ENSG00000248275, OSM, FTCDNL1, ALDH1B1, LRFN5, AL589843.1, ENO1-AS1, LOC100420540, NHS, PCDHB3, CAPN5, GAS5, ZNF584, TUBA3D, ENSG00000271086,
ENSG00000253477, EPHB4, USP7P1, SIPA1L1, SPATA22, FSTL3, DLX3, TCHP, CCDC38, AC108002.1, ULK1, PTPRCAP, SEPHS1P6, GLI1, LARGE1, IRF2BP2, IFNLR1, HIVEP1, PHLDB2, CDH8, TSEN54, P2RY2, BTG1, ENSG00000261614, RWDD2A,
ALDH1A3-AS1, ADAM22, BAG5, MIR3613, PTPN18, PARVG, CTAGE11P, ENSG00000259144, GNL3L, COQ8B, GLB1L2, SLC38A4, WDR43, BAG1, TSKU, ENSG00000267676, CEP170, OAF, ENSG00000253218, ENSG00000270682, MIR150, ENSG00000105793, AC120498.9, LOC105374328, PI4KA,
BOLL, KIAA0319, MOB1A, MIR4311, CACUL1, SEH1L, CDONP1, NFKBIZ, LAMP3, AC009065.1, ITPRIPL1, MPST, RNU6-140P, ENSG00000229492, TRBJ2-5, PABPC4L, FBXO41, MBTPS1, RUFY4, CDH6, SGPP2, MRPS24, NAIF1, ZNF540, FRG1HP,
AC091564.5, C2orf72, RARRES2, ENSG00000281331, ENSG00000234402, PEDS1-UBE2V1, GRSF1, NMT1, LARP1B, MTMR10, PTCD1, NXPH1, MT1JP, ATG16L2, AKTIP, LIG4, ENSG00000274647, CHCHD7, C9orf85, MIR9-3HG, RNA5SP393, SLC11A2, PCDH19, SYDE1, WDR48,
RUSF1-DT, NLRP7, LOC347097, CHML, TUNAR, CHRNA4, ENSG00000185168, ENSG00000283117, ENSG00000205452, FSTL4, ENSG00000230695, MMP15, TYSND1, TUBB4A, ENSG00000238045, IDI1, RAC3, TF, TECPR1, RNF207, RSPH10B, ENSG00000261263, DENND5A, LOC101928335, AL359851.1,
APLP2, AGBL5-AS1, HMGN1P32, CDKL3, BMPR1A, AMMECR1, DGAT1, COL18A1-AS2, TRAPPC3, RHOT2, R3HDM4, BMP2K, LINC02323, PRKCE, RFX6, ETNK1-DT, SEMA7A, TMX2-CTNND1, TUSC2, ENSG00000224079, ENSG00000276277, ZNF449, CDHR3, PELI3, WFIKKN1,
MLYCD, GDPD5, ENSG00000266441, ZCCHC18, BMP8B, CRYZL2P, ITM2C, PLOD2, ENSG00000226141, C1orf122, RALGPS2, OCA2, MEIS2, SHROOM2, PPP3CB, ENSG00000253553, KIAA1549, ATP6AP1-DT, WDR1, AC019257.2, EEF2, AC073314.1, NME4, GPX3, FURIN,
TNPO2, LINC02069, ENSG00000231130, AC005224.1, CDKL2, SDC2, GPR173, FTH1, TXNDC15, FKBP4P6, ZNF425, ENSG00000253395, TSC22D2, RER1, LINC02307, RFK, WAPL, IL12RB2, ENSG00000272562, AL390294.1, ERCC2, SERPINB8, STXBP1, NR1D2, ZAP70,
PLIN5, NOL4L-AS1, MAP3K20-AS1, TM4SF18-AS1, EIF1AD, AC007405.2, PTPN20, AL512288.1, TSSK3, EDF1, LARP1, SCO1, C5orf24, MIR1273H, NIT1, SORT1, GHR, ACTN1-DT, ADPGK, TEKT4, ENSG00000251670, PRKAA2, PRKAR1B-AS2, ARHGAP36, RAD21,
ENSG00000229694, TMEM132E-DT, RCAN1, SNAP91, ALG12, UFD1-AS1, TMC6, FOLH1, RPS2P35, TFRC, SLFN5, ARHGEF12, ENSG00000255193, AQP4, C1QTNF4, RAX2, WNT3, ENSG00000227195, NRCAM, SIRT7, INSM1, SPOCK3, PHF24, ZFP28, CD99,
SULT1A1, RBM17, HEY2, PRR5-ARHGAP8, USP27X-DT, F2R, FZD6, PRODHLP, LINC00612, SUFU, SLC25A14, AC074050.2, ENSG00000277549, ENSG00000265897, RHEB, HYOU1, C8orf82, CATSPERE, FAM184A, ENSG00000230690, SEPTIN10, GALNT18, AC110769.2, SPRED2, COQ5,
POLG-DT, AC016773.1, GCSAML, PAM, PLSCR2, DDIT4L, PGAM4, ENSG00000269961, GPC1, ANKH, CHRNA7, SLC6A3, PTCHD1, CTCF, MCAT, MELK, ATP2B2, IFT88, RNF208, CCNK, AC114730.2, TMEM89, CARM1, FGF18, WDR86-AS1,
ENSG00000231536, POFUT1, AC009403.2, ZNF704, CLMN, PMP22, MROH1, THEM4, FSCN1, CDS1, TERT, GRTP1, PRDM4, ENSG00000238110, INSIG1-DT, TCEAL3, CALCR, PSME4, ZBTB12, SLC9A2, FBN2, CEBPB-AS1, ENSG00000224836, FAM234A, PAK3,
PARVB, SOAT1, MGME1, SPACA6, ACBD5, CIAPIN1, MOAP1, CNNM3, ENSG00000233792, ENSG00000236269, SGSM3, SLC43A3, SNAP29, SENP6, KIF13A, KBTBD11, KCTD16, ENSG00000273571, RC3H1-DT, TMEFF1, PTENP1-AS, DISC1, ENSG00000259275, SLC6A11, RMDN1,
MTMR1, NINJ2-AS1, ZNF264, AC016257.1, SH2D4A, MNX1-AS2, CYS1, NFS1, TTC34, BOLA3, TNFSF12-TNFSF13, GPM6A, MIR3131, ENSG00000262402, EEF1A1, NOX4, CHN2, AC008734.2, LINC01391, NINL, DUSP14, MIR517C, ARC, ARHGEF4, ENSG00000214815,
RPGR, ENSG00000259585, ENSG00000223935, AEBP2, ENSG00000270344, LIPA, ASF1A, MIPEPP3, MIR6745, ENSG00000259319, MMP17, CLDN5, ENSG00000259753, ZCCHC24, TMEM134, DNAJB5, CHMP4B, CYB561, PITPNC1, BRD9P2, ENSG00000249249, KLF2-DT, AKAP11, NECTIN2, PPP3CC,
SOBP, PRR29, TDRP, ITGB3, RIMS2, KCNJ8, ADD1, CES2, SERINC2, JAKMIP1-DT, LOX, ENSG00000259251, ENSG00000227205, SDK1, YPEL3-DT, MCHR1, ENSG00000249494, KBTBD12, AC013731.1, KIF19, SIPA1, OSBPL5, LRFN3, PYCARD, LOC100420658,
PPP1R7, HES5, GEMIN8, ENSG00000181511, ACVR2A, ENSG00000279441, KDM5B, NFKB1, TRNAU1AP, TMEM237, KCNB1, FLT3, LINC02936, ENSG00000234695, ENSG00000255517, RNA5SP357, HSD17B10, AC138230.1, DTNB, ZNF32, ENSG00000271173, AC080188.1, ICA1L, TMSB10, ADORA2B,
SPRED3, SLC35B2, SLC45A3, RPL10L, MORC3, KLF6, ELMOD1, TSPAN12, NOVA1, KLK11, CEP57, SCUBE2, ENSG00000165121, DHRS1, ENSG00000213642, MRAS, AC011815.2, IAH1, ENSG00000283196, MSANTD2-AS1, RNA5SP162, LOC101928295, SNTG2-AS1, PRKCH, ENSG00000282940,
PRCD, PAQR9, RFFL, FAM199X, ELK1P1, KMT5A, CCNYL1, LOC100129616, RAPGEF4, ENSG00000267113, CLASRP, MAP3K4, RAB3IP, USP44, DRD2, NDUFV2-AS1, BICDL2, ENSG00000271443, CAPN15, TIAM2, TMEM97, BUD31, SETD6, EPHA5-AS1, SNX32,
FBXO9, LINC03053, SRI, PEA15, LHX9, AC018692.3, LOC101928965, AL390860.1, UHMK1, LPGAT1-AS1, ENSG00000257599, PLCL2, ENSG00000242908, LRRN2, MIR4641, ENSG00000063587, ZNF471, SRGAP2, ENSG00000241257, PANK2, RPL7, BICC1, B4GALT5, MIR662, ENSG00000279136,
GDI2, HNRNPD, TIAM1-AS1, MAGI1, ADAMTS2, OR7E156P, LAMB2, PNPLA7, RASA4B, ASB1, SCAND3, METRN, CCDC24, AC130343.2, SAXO2, PTGES2-DT, ENSG00000264970, NCKAP5L, ENSG00000236869, ENSG00000224887, ADAMTS19, GSTM1, MIR4310, ENSG00000251107, RPL36AL,
ACP4, TCAP, SON, PRRG3, EPN1, ATP2B1, B4GALT1-AS1, RPS6KA6, ENSG00000242992, SOX2, AC139530.1, CDK17, KLF10, ANKRD13A, ENSG00000281620, PLBD1-AS1, CABIN1, CCDC88C-DT, ENSG00000226435, LYSET, ENSG00000217950, ELF4, IGSF3, CC2D2B, PTPRO,
ZIC2, POLD3, SBF2-AS1, WDR87BP, FOXN3P1, SNORA24B, PITPNM1, NRROS, ENSG00000258290, DCAF17, ENSG00000215237, AXIN2, ENSG00000231856, PGRMC2, CCDC85C, PLCD3, ZFAND2A-DT, ENSG00000267986, KAT6B, MOSPD3, ARHGDIA, ENSG00000259115, GPR139, CFAP20DC, PCNX3,
ANKRD37, ENSG00000260219, NRAS, FIRRM, C1orf210, HSPE1P22, RPL21P45, COX17, FMNL1-AS1, TPPP, JAK2, DACH2, CCDC148, LOC124906712, LOC105373974, OR7E59P, UFD1, FGD5-AS1, C15orf61, CFAP263, ENSG00000280717, ENSG00000246095, UPK3A, IFT80, BFSP1,
AP001062.3, ZNF695, CCNF, MALT1, CMYA5, NAA38, LRR1, ENSG00000236583, DEF8, HMGN1, CETN1, PLIN1, SDC3, PCDHAC1, CHAD, SLC30A2, WIPF1, AL442128.2, GUSBP1, SLC6A20, ENSG00000272459, LINC03126, DPY19L3-DT, AC133540.1, LINC01145,
CLIC4, PRDM15, POTEC, TLE5, ENSG00000254547, WNT5B, MAP3K8, CEP104, NDE1, KDM1B, C19orf12, FAM9A, MORN3, C16orf86, AL513320.1, ENSG00000254105, GMDS-DT, HMGB3, DPPA4, TM9SF3, SNORD55, HCN3, GTF3C1, ENSG00000224318, MVK,
PDAP1, RIC8B, ENSG00000148362, UBE2E2-DT, AL136172.1, MYBBP1A, HECTD2, EIF2AK3-DT, IL17RA, TGFB2, EFCAB13, ENSG00000271022, CPNE1, GRK6, FGFR4, POTEA, ANKRD53, CTNNAL1, ADGRA2, ENSG00000234607, RPS2P32, WASF1, HTR3D, ENSG00000235910, CENPA,
STX17, THAP12P8, PKNOX2-DT, TRIM36, PDE2A-AS1, ACVR1, ENSG00000197099, CSMD2, LARGE1-AS1, ENSG00000225530, ENSG00000230098, ENSG00000235438, PALLD, TXNDC16, GBX1, DLGAP2, LINC01809, RAB3IP-DT, ENSG00000213946, ZNF682, HOXD13, MAP7D1, AC091965.1, LINC02202, ENSG00000214832,
AC068205.1, BIN1, GLI2, KCNJ3, CMTR1, CCDC127, TMEM39A, TNKS2-DT, GZF1, NPHS2, DAB2IP, ENSG00000103200, KHDRBS1, AC100823.1, AP001432.1, CISD3, ENSG00000249786, TMEM109-DT, MIR6786, KRT73-AS1, MTMR4, FAM181A-AS1, ALK, SLC7A5-AS1, ENSG00000258982,
TMCC3, CELSR1, GJA4, ENSG00000264300, CRIP2, KCNK12, BRI3BP, PFN1, CORO1A, CELF5, RGS19, KPNA2, SLC15A4, ENSG00000223723, ENSG00000185960, AGAP2, BASP1, ENSG00000239831, ZNF148, ACAP3, URGCP, LEP, GCNT2, AC005586.2, ENSG00000260892,
TMEM70, GOLGA7, TMEM225B, GPR137C, PASD1, MIR1270, SLC25A28, NFATC4, PARP1, AL162311.3, PGAP6, MIR132, B3GALNT2, TBX2, PPP2R5A, DNASE1, GIMAP7, AC008735.4, ENSG00000226549, ZNF80, AC069185.1, MEMO1P4, SEC24B, LINC02818, CCAR2,
ZNF687-AS1, ACVRL1, ENSG00000269403, LMX1B-DT, RAMP2, DOCK4, DIO3OS, SLC12A8, MED31, TMX3, ENSG00000213438, SPCS3, ADGRG3, MIR203B, ZSWIM6, ENSG00000270754, FOXO1B, KCNH2, C17orf58, NREPP2, VPS53, ADAMTS17, ADAM19, DIP2C, KRIT1,
SMG7-AS1, CAVIN3, ENSG00000156273, FAM228B, DYRK1B, ZNF689, ENSG00000238290, AC016396.2, KRT8P12, FBXO34-AS1, ZC3H4, SLC8A1, DUSP8, FBXL15, FN3K, SLC9A7, AL136131.3, REXO1, LHFPL1, CYP4V2, AEBP1, ENSG00000246889, NKX2-2, ENSG00000260889, SNRNP25,
LPP-AS2, ENSG00000260352, THBS1, WFDC1, UBA52, LRRC32, ENSG00000279539, RPL13P6, MRC2, SSBP3P6, PPM1K-DT, AL121580.1, MSANTD4, ZNF730, CAPRIN1, MIR4635, ENSG00000215909, HPCAL1, PPP3R1, SLC30A6P1, ENSG00000251461, CEMP1, USP22, ENSG00000230183, TGFB1,
ENSG00000218980, ACBD7, GMFB, MRPL4, USP6NL-AS1, NADSYN1, IL15RA, RNH1, MYO3A, MACF1, SNAI3-AS1, PCYOX1, RASGEF1C, ZSWIM7, ENSG00000183514, CNNM4, FZD3, TMEM43, TCEA1, ASB18, SLC6A12, CCN5, TRAPPC10, LFNG, TRIM50,
SMIM24, MCOLN1, LEF1, SLC16A14, ZFPM1, ATL1, CR1L, TBK1, ENSG00000224540, LSM14B, FAM219B, ARF1, AL121578.3, LINC01134, DMGDH, DCTN1, PIN1, ALG1, DGKZ, GAREM1, CNIH3, ID4, RAB9A, OCEL1, SLC12A5-AS1,
CUL2, KRT72, FUT8, GDF7, CHPF, NME3, ENSG00000214265, ENSG00000216307, WNT3A, AC093620.1, NKILA, CHD7, ADCK2, ENSG00000255872, ENSG00000237206, GNAI1, LINC01115, PLEKHA5, RPS2P4, ENSG00000124593, VEZF1, CMBL, ENSG00000231808, ZFHX3, RNFT1-DT,
LRRC27, ENSG00000223377, SLC7A4, NNAT, ENSG00000254966, ARRB2, SLC43A1, RN7SL431P, ENSG00000227295, ENSG00000260285, SGO2, RNPS1, DDX51, BCL2L11, ENSG00000255198, AL512598.1, ATP2B3, SNCB, PRKD3, SLC25A39, AC010336.1, SMIM13, NAB2, GPHN, AP002807.1,
CRIM1, DGKD, PSTPIP2, SNORA71C, RPS21-DT, TOB2, MEF2C-AS1, DDX19B, ENSG00000227018, COLGALT1, RNF168, SRSF8CP, ENSG00000224466, AC012322.1, ENSG00000234515, MIR6722, RAMP3, TULP4, ENSG00000214796, FBXL17, PSIP1, RASGRP2, LCN15, RNU6-622P, SAP30L-AS1,
POLE2, SREBF2, RGPD4, CHDH, PKHD1L1, NALT1, ERI2, PDHX, FHOD1, CCDC71L, REEP4, SAT1-DT, PANK3, ENSG00000274481, TMPOP2, SLC39A13, ITGA9-AS1, AK7, SPATS1, MIR1302-3, TMPO-AS1, MED13L, ANTKMT, MEMO1, SYBU,
PRR5, ATAD3A, ACOXL, AC112236.2, CLEC4C, ANO4, EIF2AK4, SLC8A3, ADSL, ABI3, DLL1, SRPK3, TXNDC11, FOXP1, TCF7L2, PRDM16-DT, BMAL2, ECEL1, POU3F3, ADAMTS9, NMD3, GREM2, GALNT4, LINC00484, LINC00237,
AC009041.4, ENSG00000250587, TFEB, LINC01336, PPP1R3A, NSG1, ENSG00000241661, GCOM1, TTC9B, PEMT, SH3GLB1, RNF216, LOC100130548, ARFGEF2, COMMD5, F8, ENSG00000254670, ZFAND3-DT, LRRD1, ENSG00000228043, ACOT11, PLEKHG4B, CDC34, NKX2-5, LCK,
DCTD, TMEM147, ERC1, FHAD1, USH1G, AKAP12, PYCR2, LOC100505942, GPAT4, KCTD21, PRELID3A, NOP53, SLC71A1, CARHSP1, TADA2B, LNCOC1, FBXO36, NT5M, ENO3, MGMT, PLTP, LPGAT1, HES2, RIPK1, LOC101927468,
PGM5, APOBEC3G, ENSG00000267475, KCNA3, OGFOD3, IQSEC1, RHPN1, SPX, ELFN2, LOC124900395, TMEM200B, VEZT, ENSG00000259685, CBX3, CRHR2, CHRDL1, MLPH, ENSG00000262481, NCOA4, BNIP3P26, SLC37A1, OLIG2, AKR7A2, ENSG00000271335, RBM12,
ACAA1, CHST3, C9, DDX19A, SMIM1, ASPHD1, HDIP1, NALF1, ENO2, TAF1C, ZNF516-AS1, LINC00886, NEMP2-DT, TBC1D30, ZNF697, RUNDC3B, EPM2A-DT, ENSG00000260526, SULT2B1, BRD1, AF213884.3, BICDL1, LRRC75A, ZBTB10, ENSG00000261202,
ENSG00000227001, ENSG00000182621, DLK1, PDE9A, FBXL13, LIG1, RNF220, MAN1A1, ZNF554, CORO2A, NME5, ENSG00000236894, CADPS, CHRNA3, MYOCD, SLC68A1, CYP24A1, AP000640.1, PEX2, ELOA, AC009093.2, ABCD1P2, BUB3, RBM48, CDK9,
ENSG00000274832, PCSK1N, RGS6, EVA1A, DENND2D, KMT2D, ABCC11, ENSG00000234355, CLDN1, FLI1, ENSG00000228709, PLA2G6, EIF5, FTH1P6, RBM26, ENSG00000229435, AC145207.1, SPRING1, ARHGEF7-AS2, LMTK1, GRP, FZD5, STXBP2, NR4A1, ZNF252P-AS1,
KCNE5, GRPEL1, LCE3D, PRKCD, ENSG00000275833, VPS9D1, HS3ST1, ITGA11, PDE6B, RARA, ENTPD3, ZFP36, ORAI3, MIR3150BHG, PBX3, PRPH, FLII, PFDN2, PAX8, BASP1-AS1, ENSG00000242953, HLA-DPB1, ERO1B, ENSG00000272139, GRID1,
CFAP276, SYNGR1, ENSG00000237268, LATS1, FRG1CP, ENSG00000258828, CTNNA1, FLJ13224, NCAN, PLXNB3, CDH11, RUFY2, SENP5, RNU7-160P, PALS2, ENSG00000269110, KLF4, MIOXP1, PRDM10-DT, LOC105370670, CSPG4, PIGZ, HVCN1, CTNNB1, ENSG00000279692,
ENSG00000238041, EHBP1-AS1, CORO7-PAM16, MIR181D, ENSG00000278077, FBXO33, PNKP, LINC01257, ENSG00000274167, AC106744.1, FBXO6, MAP2, MAGIX, ENSG00000271711, BLVRA, ZBTB7A, LINC02572, LRRC47, AL136301.1, KCNH5, CENPF, NEO1, SPRED1, CXXC5-AS1, MINPP1,
NLGN1, GAB4, ZNF263, MIR4665, FRG1, HNF1A, EP300-AS1, ENSG00000226355, SOX9-AS1, INTS6, ENSG00000245552, UBE2E3, ACTG1, C17orf75, TST, RNF114, ABHD5, AL137026.1, MEDAG, PRR5L, ENSG00000273270, AC003101.2, AP001453.1, CADM1, NTAN1,
ZNF256, ESYT2, PPP2CB, ACSS1, TCEA3, ENSG00000258656, PRMT8, PTPN2, ENSG00000224311, CD55, TAF10, SAMTOR, ATG9A, NREP, MUC1, ZNF217, BRI3, SYPL1, LOC100128093, NAPB, TBC1D5, LIMCH1, OBI1-AS1, DNM1L, NOS3,
ENSG00000269800, CERS2, TUBGCP5, TERB1, NAV1, ZNF826P, ENSG00000264589, KIF26A, KARS1P2, CBLN3, AL359711.2, C17orf113, AC119403.1, TMEM123-DT, SLC12A9-AS1, AC007375.3, AC008543.5, MEOX2, AFF2, HSPB1, H2AZ2-DT, CEP170B, NPY4R, LOC105375303, CDR2,
RAPGEF5, FIGNL1, GSR, PLD3, ARMC9, AJUBA, MEF2C, BX072579.1, C3orf80, ENSG00000220666, ANXA2R-AS1, FZD7, AL138831.1, PLSCR3, MACROD2, CARNS1, NHSL3, AC113194.1, MICAL2, EHD2, CNOT6L, ENSG00000225028, SPMIP4, PLCB3, LINC02875,
RPS27AP4, TMEM80, CNOT3, ENSG00000227946, VAC14, TMOD4, RRBP1, ENSG00000258569, DGCR6L, IQSEC2, ENSG00000225755, CPXCR1, NXF1, ENSG00000251215, CCHCR1, LOC107985101, DNAJA4-DT, ENSG00000228791, CDCA7L, ENSG00000268797, NHLRC3, CDC37, PITPNA-AS1, SS18L1, MT1A,
SLC35G4, FLYWCH1, FOXD1, ZNF606, ORAI2, IL34, DRAXIN, ENSG00000254013, ENSG00000227261, DUT, ENSG00000249936, C1orf87, MEX3A, AC010525.1, DAP-DT, MOBP, MFSD1, ABHD17B, SLMAP, POU2F2, AC127002.2, RALA, WNT5A, Z83843.1, SSX2IP,
TMEM109, BNIP2, GPR12, LIMS2, CFAP221, CD83, ZNF646, AK2, ENSG00000256951, TIMCC, ENSG00000231827, SGMS2, NXPH2, CSNK1A1P1, LMX1A, IL12A, CPNE7, GEMIN4, TGFBR3, AC011676.4, PSMB9, MISP, TLX3, EPB41L1, C1QTNF9,
TRERF1, ALG1L9P, PARP12, DTX4, FBLN1, ENSG00000268486, AC100778.3, GPER1, BCORL1, TCF3, DGKH, MYH11, ENSG00000251203, MTCP1, ZNF254, LINC02352, SF3A2, LOC102723566, WTIP, METTL24, MYH14, ENSG00000254244, EIF4E3, ENSG00000228612, TEX9,
RHCG, C1orf35, A1BG-AS1, ID2-AS1, CRYBG1, PALM2, RAB5IF, RAD17, ABHD11, AP001062.1, TFDP3, ERICH3, HSPA12A, CTXND1, ENSG00000279306, ASPNAT, LINC01224, C5orf63, ANO1, NFE2L3, LEPR, PHF21B, AC098614.1, SLCO4A1, MFF-DT
